Organism: Homo sapiens
Source: Harmonizome dataset DrugBank Drug Targets
Set type: drug
Association: protein-drug associations by manual literature curation
Measurement: association by literature curation

Genes (7):
CSNK2A1, CYP1A1, CYP1B1, NQO2, PTGS1, PTGS2, TTR

Gene set: Resveratrol
Link: http://www.drugbank.ca/drugs/DB02709
